# Caudate atrophy

Organism: Homo sapiens
Source: DisGeNET, all sources
Class: Finding

Score 0.1 to 0.3 (6):
- TIMM8A (translocase of inner mitochondrial membrane 8A)
- TYROBP (transmembrane immune signaling adaptor TYROBP)
- VPS13A (vacuolar protein sorting 13 homolog A)
- BSCL2 (BSCL2 lipid droplet biogenesis associated, seipin)
- JPH3 (junctophilin 3)
- FOXP2 (forkhead box P2)

UMLS: C1858116
